congenital bile acid synthesis defect 3
Mus musculus, Alliance of Genome Resources disease annotations

A congenital bile acid synthesis defect characterized by intrahepatic cholestasis, malabsorption of fat and fat-soluble vitamins, and increased serum bilirubin that has material basis in homozygous mutation in the CYP7B1 gene on chromosome 8q12.

Identifier: DOID:0111070
Synonyms: CBAS3; Congenital Bile Acid Synthesis Defect Type 3 (CBAS3); oxysterol 7-alpha-hydroxylase deficiency
Parent terms: is a congenital bile acid synthesis defect
Evidence codes: IEA electronic annotation

Associated genes (1):
- Cyp7b1 (cytochrome P450, family 7, subfamily b, polypeptide 1): implicated via orthology, IEA based on CYP7B1 (Hsa)
